Organism: Gallus gallus
Source: Gene Ontology annotations
Aspect: biological process
Evidence codes: IEA electronic annotation

Genes annotated directly (2):
- DHX36 (DEAH-box helicase 36): involved in, IEA
- DDX1 (DEAD-box helicase 1): involved in, IEA

GO term: positive regulation of myeloid dendritic cell cytokine production
Any process that activates or increases the frequency, rate, or extent of myeloid dendritic cell cytokine production.
Identifier: GO:0002735
Synonyms: up regulation of myeloid dendritic cell cytokine production; up-regulation of myeloid dendritic cell cytokine production; upregulation of myeloid dendritic cell cytokine production
Parent terms: is a positive regulation of dendritic cell cytokine production; is a regulation of myeloid dendritic cell cytokine production; is a positive regulation of myeloid leukocyte mediated immunity; is a positive regulation of myeloid leukocyte cytokine production involved in immune response
Regulates: positively regulates myeloid dendritic cell cytokine production
